Organism: Xenopus laevis
Source: Alliance of Genome Resources disease annotations
Evidence codes: IEA electronic annotation

Associated genes (1):
- tcirg1.L (T cell immune regulator 1, ATPase H+ transporting V0 subunit a3 L homeolog): implicated via orthology, IEA based on TCIRG1 (Hsa)

Disease: autosomal recessive osteopetrosis 1
An osteopetrosis characterized by autosomal recessive inheritance that has material basis in homozygous or compound heterozygous mutation in the TCIRG1 gene on chromosome 11q13.2.
Identifier: DOID:0110942
Synonyms: Albers-Schonberg Disease, Autosomal Recessive; infantile malignant osteopetrosis 1; Marble Bones, Autosomal Recessive; OPTB1; TCIRG1-RELATED CONDITION; TCIRG1-RELATED DISORDERS
Parent terms: is a autosomal recessive disease; is a osteopetrosis
